microRNA set: GO0046638 positive regulation of alpha beta t cell differentiation
Species: Mus musculus
Database: miEAA, miRWalk GO mature

microRNAs (2):
- mmu-miR-17-5p
- mmu-miR-425-5p
